# MP_ABNORMAL_SKIN_APPEARANCE

Organism: Mus musculus
Source: MSigDB 2026.2.Mm, Mammalian Phenotype Ontology

anomaly in the visual aspect of the skin

Members (462):
Abca12, Abcb10, Acer1, Actg1, Adamts3, Adar, Aebp1, Ago2, Ahdc1, Ahr, Aip, Akt1, Alas2, Alg10, Alox12b, Anapc15, Angpt2, Ank1, Ankmy2, Aph1a, Apoe, Aqp2, Arap3, Arid3a, Asprv1,
Ass1, Ate1, Atf6b, Atox1, Atp13a1, Atp23, Avpr2, Awat2, B4galt1, Bhlhe22, Birc6, Blm, Blmh, Bltp1, Bmp10, Brd1, Cacna1s, Card14, Cask, Casp14, Cbfb, Cbs, Ccbe1, Cdc42bpb, Cdh1,
Cdh5, Cebpa, Cebpb, Cep55, Cep97, Cers3, Chchd1, Chd2, Chuk, Cidea, Cldn1, Cldn7, Clic4, Coa5, Col17a1, Col3a1, Col5a2, Col7a1, Cox5b, Cox7c, Cpd, Crebbp, Crim1, Crkl, Cst6,
Ctse, Ctsl, Cul4b, Cyp21a1, Cyp4f39, Cyp7a1, Dbt, Dcn, Ddrgk1, Degs1, Dgat1, Dgat2, Dhfr, Diaph3, Dlgap3, Dmkn, Dpf2, Dpt, Dsc1, Dsg3, Dsg4, Dst, E2f2, E2f4, Ebp,
Edaradd, Efemp1, Efemp2, Egfr, Eif4b, Eif4enif1, Eloa, Elovl1, Elovl4, Elp1, En1, Ercc2, Ern1, Erp44, Errfi1, Exoc6, F2, F3, F5, Fa2h, Fads2, Fam210b, Fam83h, Fas, Fbln1,
Fbln5, Fbn1, Fbxo42, Fbxo45, Fbxw7, Fermt3, Fes, Fgf10, Fgf9, Fgfr1, Fgfr2, Fkbp1a, Flg, Fn1, Foxn1, Foxp3, Fras1, Frem1, Frem2, Fshr, Fst, Fubp1, Gab1, Gata1, Gata4,
Gba1, Gfi1b, Ggnbp2, Gjb3, Gli3, Glmn, Gna13, Gnas, Gpr4, Grhl3, Grip1, Grk2, Grn, Gsc, Gsdma3, Gskip, Gt(ROSA)26Sor, Gtf2ird1, Hap1, Hk1, Hlx, Hoxb4, Hoxb8, Hr, Hsd3b7,
Hspa5, Icmt, Ifne, Igf1r, Ikbkg, Ikzf1, Il1rn, Il36rn, Ilk, Inpp5a, Irf2, Irf6, Itga6, Itgb1, Itgb2, Itgb3, Itgb4, Jag1, Jak1, Jak2, Jmjd6, Jup, Kat6a, Katnal1, Kcnj1,
Kdf1, Keap1, Kit, Kitl, Klf1, Klf6, Klk11, Kras, Krt1, Krt10, Krt14, Krt16, Krt2, Krt76, Krt9, Krtap17-1, Ksr1, Lama3, Lama4, Lamb3, Lamc2, Lbr, Ldlr, Lhx2, Lig1,
Lipt1, Lipt2, Lmf1, Lmna, Lmo2, Lmo4, Lmx1a, Loricrin, Loxl1, Lpl, Lrig1, Lsr, Lum, Ly6a, Ly6e, Lypd6, Maea, Map2k4, Map3k11, Mapk14, Mapk7, Mcm3, Mdm4, Mecp2, Mecr,
Med1, Med31, Mefv, Megf8, Meis1, Mgat1, Mid2, Mir205, Mmachc, Mmp14, Mocs2, Morf4l1, Mpzl3, Mta2, Mthfd2, Myb, Mybl1, Myh11, Myo18a, Myo5b, Naglu, Naxd, Ncf1, Ncoa6, Ncor1,
Ndufs4, Neil1, Nek9, Nf1, Nfatc1, Nfe2, Nfe2l1, Nfkbia, Nfkbiz, Nipal4, Npm1, Nprl3, Nsdhl, Ntrk1, Otc, P4ha1, Pak4, Paxip1, Pbx1, Pcca, Pck1, Pdcd10, Pdgfc, Pdgfrb, Pdpn,
Pds5b, Piezo1, Pigq, Pik3cg, Pinx1, Pkd1, Pkmyt1, Pknox1, Pkp1, Pkp3, Plagl1, Plcb3, Plec, Plk2, Plod3, Plscr4, Plvap, Pnpla1, Pnpla6, Polb, Porcn, Pou2f1, Pou3f2, Ppib, Ppm1d,
Ppp1r15b, Ppp2r5a, Ppp2r5c, Prdm6, Prdm8, Prkdc, Pros1, Prss8, Psen1, Psph, Pstpip2, Ptch2, Ptger4, Ptges3, Ptpn6, Ptprb, Rab23, Rad9a, Raf1, Rag1, Rapgef2, Rarg, Rasa3, Rasip1, Rb1,
Rb1cc1, Rbl1, Rbm38, Recql4, Relb, Rhbdf1, Ripk4, Rpl5, Rsu1, Runx1t1, Rxra, Ryr1, Samd1, Scd1, Scg5, Scn11a, Scnn1g, Sdr9c7, Senp1, Sfn, Sgk3, Sgpp1, Shank3, Sharpin, Shmt2,
Slc11a2, Slc13a4, Slc19a1, Slc20a1, Slc25a1, Slc25a37, Slc27a4, Slc30a4, Slc39a2, Slc40a1, Slc4a1, Slc4a4, Slitrk5, Smad7, Smg6, Snap25, Snap29, Snx3, Socs3, Sod2, Sp6, Spen, Spink5, Spta1, Srsf5,
St14, Stat6, Sting1, Stxbp5l, Sufu, Svep1, Syna, T, Tab2, Tal1, Tbk1, Tcf15, Tcf21, Terf2ip, Tfap2b, Tfpi, Tfrc, Tgm1, Tiparp, Tll1, Tmcc2, Tmem209, Tmod3, Tmprss6, Tnf,
Tnip1, Tnrc6a, Tom1l2, Tph1, Traf6, Trex1, Trf, Trim71, Trp53, Trp63, Trpv3, Tsc1, Tsc2, Ttc7, Tuft1, Tulp3, Twist2, Ubn2, Ubp1, Ubxn7, Vrk3, Wdfy3, Wnt7a, Xbp1, Xirp2,
Xpa, Ybx1, Yy1, Zdhhc13, Zfp148, Zfp36l2, Zfp469, Zfp750, Zfp91, Zfpm1, Zfpm2, Zmiz1

Exact source: MP:0009931
